Organism: Homo sapiens
Source: Harmonizome dataset PFOCR Pathway Figure Associations 2024
Set type: pathway
Association: protein-pathway associations extracted from figures in published literature
Measurement: association by literature curation

Genes (11):
- APOD (apolipoprotein D)
- APOE (apolipoprotein E)
- B2M (beta-2-microglobulin)
- COL1A2 (collagen type I alpha 2 chain)
- CTSH (cathepsin H)
- CTSS (cathepsin S)
- CXCL12 (C-X-C motif chemokine ligand 12)
- RAF1 (Raf-1 proto-oncogene, serine/threonine kinase)
- STAT1 (signal transducer and activator of transcription 1)
- STAT3 (signal transducer and activator of transcription 3)
- STAT6 (signal transducer and activator of transcription 6)

Gene list: PMC2861866__F3
Hypothetical model linking multiple biological pathways in the development of SS-like disease based on differentially expressed genes identified in lacrimal glands by global microarray analyses (Pathway Figure Optical Character Recognition, )
Study: PMC2861866
Link: https://pfocr.wikipathways.org/figures/PMC2861866__F3.html
